# UDP-glucose transmembrane transport into endoplasmic reticulum

Organism: Schizosaccharomyces pombe
Source: Gene Ontology annotations
Aspect: biological process
Evidence codes: IDA direct assay

The directed movement of UDP-glucose from cytosol to endoplasmic reticulum.

Genes annotated directly (1):
- hut1 (UDP-galactose transporter HUT1): involved in, IDA PMID:27587357

Identifier: GO:0120112
Parent terms: is a UDP-glucose transmembrane transport; is a cytosol to endoplasmic reticulum transport
